ZNF143 (zinc finger protein 143) (part 2 of 9)
Homo sapiens, GTRD 20.06

Method: at least one ChIP-seq meta-cluster of the factor in the promoter, -1000 to +100 bp from the transcription start site

Bound genes, continued:
HEXB, ENSG00000256196, AC087741.1, PLEKHB1, NEK7, THRB, GPR137C, MIR6766, NOC4L, MCC, ANKRD53, AL590787.1, PSMA4, GNPTG, FGFR3P6, ABHD1, AC098587.1, ELF4, PIGX, ENSG00000276958, FZD8, CXCL1, FAM88B, ENSG00000235120, DHX38,
AJM1, GLB1L3, ATP5PO, TAS1R1, TADA1, PNCK, ENSG00000280152, ZNF584, GPR107, C15orf61, AC020934.2, LINC01748, RN7SKP196, ENSG00000268804, PXDN, OR5AW1P, GNAI2P2, ALDH18A1, ZNF267, MARCHF7, POLDIP3, ALDH3B2, ENSG00000267552, AC020663.3, ENSG00000245768,
ENSG00000233259, WWTR1, RNASE4, ZNF671, SLC25A40, TMEM192, EME1, LINC00896, NPC1, MXD1, PTPN2, DNMT3A, MZF1, HYKK, SNX22, ENSG00000235491, LOC100420514, UBXN11, TENT4A, LINC02026, ZNF432, COX18, HSD17B1, AC008056.1, PRTFDC1,
ENSG00000277040, BRSK1, ENSG00000241146, NPTN, MEPCE, TRPM8, ENSG00000270269, FAM32A, ENSG00000230993, MARVELD1, ENSG00000220660, PPP1R18, NUBP2, LOC101928622, DPM2, MPP2, P2RX5, ENSG00000244730, MED1, CLEC1A, ENSG00000276332, SLC4A5, RN7SL496P, KIFC1, UBE2M,
INTS10, XKRX, POMT1, ENSG00000266929, ENSG00000215802, ATP6V0A1, LOC100419700, ERGIC3, IFITM3, RN7SL636P, RNU6-236P, OXLD1, BCAP31, CPED1, MIR4787, NDUFB3, AC011773.1, ASL, ENSG00000283182, USP2, ENSG00000261884, AL136172.1, ZBTB33, RGS1, AC006213.2,
SLC1A2, ITIH4, COA6, SDAD1P1, GALNT8, BEX4, AC243547.2, KCNIP1, NAA80, KIF13A, RGL3, WFS1, ENSG00000273750, MUCL1, NME1, UBLCP1, HLA-DRB1, RNU4-68P, SDC1, JAK2, PIP4K2C, NUTM2A-AS1, SLC10A3, HMGXB3, AC034245.1,
LINC01012, STYX, TBC1D3P5, ENTREP3, ERLEC1, ENSG00000236121, SLC38A7, MIR4519, AC090952.2, RYR1, AGPAT5, CRYBA2, CFAP298, MFSD2B, AC134772.1, ESAM-AS1, PGF, RPRM, APOE, ENSG00000229143, RPS8, HSPE1P26, RNVU1-26, WDR44, ENSG00000228928,
ENSG00000178636, LRRC32, SIX5, MCEE, BAIAP2, ANAPC7, ENSG00000280408, TMEM250, ENSG00000229498, CREB5, LYSMD2, DPM3, RBBP8, IL36G, ENSG00000260729, IFIT1, MAPKAPK5-AS1, HMGN1P6, RAB11FIP4, ENSG00000261281, DYNC1I1, ENSG00000232259, LINC01300, NAMPT-AS1, NUAK2,
MGAM, ENSG00000231922, TMEM67, ATAD1, RPL24, RPL21P39, ENSG00000266009, INSIG1, UBE2H, KCNB1, ITPR1-DT, ZNF585B, THY1, STRN4, RABIF, RNF216, FAM50A, ENSG00000276116, RPL35AP26, UBE2S, SLC35F5, AC021382.1, RHEBL1, IFT140, PWP1,
USP36, ZNF470-DT, MRPL21, ZMYND8, HNRNPA1, ENSG00000270435, RCAN3, CHRD, FBXO44, ENSG00000226032, ENSG00000256594, TTC3, TRERF1, TCEANC, SAXO1, ENSG00000239254, RAMP1, ENSG00000228288, AC051619.6, NFXL1, CDC16, KAT8, ADGRB2, ISL1-DT, ATP6V0D1,
AC008655.1, ENSG00000265008, LOC105378066, CACNG7, GLI3, ENSG00000232480, HSD17B1-AS1, ARHGDIG, PAQR9, CCDC43, ENSG00000217643, TRIM42, GMPS, AK4, TFIP11-DT, CT66, DDX11L10, INO80, TRBV29OR9-2, VSTM2L, SCAT2, AC011731.1, AC013403.2, TFG, ENSG00000265907,
PEX11B, XIAP, PHYHIP, ADAM8, ENSG00000181222, ENSG00000233246, ENSG00000256672, CENPW, SHQ1, ZNF629, IRS1, ZAP70, ENSG00000256417, SNORA80E, POLE2, ALG6, TRIAP1, ENSG00000206417, AL161793.1, LRRC77P, NBPF3, YME1L1, ATP5F1E, ENSG00000283321, SLC67A1,
CDK6, TRAV3, SPRY3, PPP1R3D, ENSG00000222439, H3P3, ZNF154, MIR4464, ZNF383, ZNF26, UFD1, ARHGEF3, SELENOO, KRI1, AKIRIN2, ENSG00000227905, GABRG2, ZNF821, LDAF1, LOC124904695, SAMHD1, FAM86B3P, MAP3K12, ENSG00000263013, CORO2A,
PCOLCE2, APPBP2, RPS6KA2-IT1, AC020910.5, FABP5, TSPAN6, SUMO2P15, IRF2, SLC45A2, LINC02028, SMARCA5, ZMYM4, RASA1, ENSG00000256353, TRIP11, NOL11, SUSD3, TGDS, USP19, ENSG00000228252, KANSL3, CHRNB2, S100A10, SCARNA22, LAPTM4A,
MIR4710, FAM227B, ENSG00000261242, ZFAND2A, CD300A, RNF24, TGIF2, SPATA9, ENSG00000229989, PCSK2, SLF2, MIR1915HG, LINC01134, ENSG00000279277, SDHAP3, WDR86, LINC01398, TNNI1, ENSG00000272980, ENSG00000235214, FUNDC2, ARID1A, SSUH2, Z98752.4, ENSG00000225475,
AC008569.2, LINC00658, LOC105372558, APOA1, ENSG00000240006, KANSL1, GTF2A1L, MRM1, KCNMB4, GNAI2, PRPF4, ZNF320, TIGD3, LINC00837, FAM78B, TIMP2, LIN7C, CHTF18, ENSG00000235879, NXPE3, ENSG00000279281, TAF7, SUMF2, ADAMTS7P4, MAK16,
ELOF1, LRRTM1, CCDC6, ENSG00000259621, MROH1, RNY1, MIR5706, ADM, ZNF19, TIMM23, CELSR1, ENSG00000245468, WASF2, C8orf33, ENSG00000239445, LOC105274304, STX12, SOSTDC1, KPNA3, TCEAL5, ENSG00000272822, PLIN1, RASA4, CDKN2B, MIF4GD,
AC026202.2, WDR59, ST20-MTHFS, CNPPD1, AC012368.1, EIF3D, ENSG00000242267, TBX6, AKAP6, ENSG00000229107, RPS17P6, LINC03235, ENSG00000250515, SEMA3F, ARMC5, MIR4536-1, SH3BGRL2, FBXW4, WDR86-AS1, CYLD-AS1, MSH5-SAPCD1, EIF3IP1, RDH14, SEMA5B, RGS7BP,
LIPA, FOXL2, SNORD1A, SNX13, SPN, ENSG00000266955, ENSG00000258569, SAFB2, CTSF, RNY1P14, AP005432.1, HAUS4, UBE2V1P6, NFKBIL1, ACSM1, FAM187A, TNS2, ENSG00000281039, ENSG00000279462, LRATD2, STAM, ERVV-1, C5AR2, RPS12P10, EHD1,
LINC00880, RNA5SP47, ZNF816, RNU6-724P, SEMG1, AC112236.2, SSR2, RNY3P15, MIR6738, TDH, ZMAT3, PHLDB3, LRP6, IGLV1-40, POLR3B, OR8B10P, ZNF576, STX5-DT, ENSG00000270673, PLEKHF1, AC099811.5, ENSG00000237945, ZNF71, RICTOR, WAC,
CHD8, TMEM161A, NUP98, TENM4-AS1, C16orf95-DT, TRIM45, WNK3, GSTA3, IPPK, FBXO7, SOWAHC, ITGA10, BCYRN1, AS3MT, TRPV3, ENSG00000225990, AC092634.4, HS3ST3B1, IL24, CSRNP1, MAP7D1, PGGT1B, ZNF250, RABGEF1, KRTAP2-4,
AC114488.3, SEL1L, ENSG00000269107, ENSG00000225530, BCO2, ENSG00000259652, ENSG00000278039, FAM174C, MTX1, ENSG00000183674, NORAD, TSC22D4, MKI67, ENSG00000257953, AL359878.1, CDKN1A, ENSG00000223436, SSH2, GCOM1, DNAAF8, KCTD9, YBX1, MMS22L, LINC01686, MECR,
AC006435.3, ENSG00000213594, SH3BGR, LINC03052, ZKSCAN2, ENSG00000283529, NDUFC1, SLC44A3, TBXAS1, LOC105373100, LINC02193, MASP2, SDR16C6P, RN7SKP235, ZSWIM9, EMC7, KRT8, FASN, ADAMTS16-AS1, DPF3, SHF, INF2, ENSG00000279084, ABCF3, FAM50B,
HSP90AB1, CNKSR3, PRRG1, GABRA6, FJX1, UBL3, PTPN13, SCAF4, LOC124900314, MIR1322, CLK2, IFRD1, SPOCK1, LINC01585, GATAD1, CTBP1, AL359317.1, CEP128, SSU72, FOXD1, ENSG00000240063, NOTCH1, GCA, AL450263.1, TWF2,
CROCCP3, ENSG00000232104, STX1A, PSAT1, ENSG00000237402, SENP6, FBXO10, NME2P2, ENSG00000236430, SUPV3L1, RC3H2, HACE1, MANF, PIGL, ATP2A3, LEPROTL1, LHFPL2, YPEL5, ENSG00000280046, AC005519.1, FAUP4, CCNG2, DUSP11, PLEKHG4, RAMACL,
ENSG00000270024, ENSG00000227014, RNU6-913P, ENSG00000269307, MCM7, ENSG00000230485, LHX3, LOC115308161, SLC22A15, AC112242.1, AL451081.1, MIR4727, ANKRD11-DT, ENSG00000267280, RPL27P12, ENSG00000271443, OSBPL9P3, CXXC5-AS1, ENSG00000227615, ASB8, COXFA4L2, UBXN2B, SHE, HNRNPL, PRDM16,
MIR4323, AC007448.3, MIR4729, IFNWP19, AF111167.1, EPHA7, ENSG00000268266, ENSG00000238045, EPC2, MIR662, CCDC146, MTX1LP, PPIE, CTSA, DENND6B, RPL31P50, ENSG00000280893, OSTM1, IGSF8, ARHGAP19-SLIT1, BZW2, NEMP2-DT, RER1, C8orf48, TLCD1,
RAD51AP1, IWS1, ENSG00000260622, SGPP2, STEAP3, GALNT6, AL357078.1, ENSG00000224579, ENSG00000279593, PRSS8, MYT1, IL18R1, EIF4E3, RNVU1-4, ENSG00000258469, ENSG00000268870, MIR378H, AC008395.1, WARS2, ENSG00000276784, AC009065.7, AC005244.2, PHOSPHO2, BTBD3, ENSG00000258677,
EFCAB10, UPB1, RNU6-409P, ITPKA, ERCC6, CLMB, NIBAN1, COX6B2, RNU6-1066P, ENSG00000231770, LOC124900375, RETREG3, SPECC1, HSD17B6, ARHGAP28, AC078802.1, PRKCZ, ENSG00000206090, RNU6-856P, SNX18P2, WDR97, RPS15AP15, ENSG00000224086, AC005225.1, MRPL20,
SULT6B1, CENPC, AP001198.2, AKR1C3, ZC3H8, ENSG00000205449, MTF2, ENSG00000257129, RPL34-DT, MMRN2, RPL5P7, ENSG00000270711, MIR153-1, RCC1, RN7SKP122, HNRNPU, PRIMPOL, AL132819.1, ENSG00000202360, POLE4, ENSG00000225813, RNU1-150P, SMARCB1, MOCOS, RGL1,
CPSF3, ENSG00000227845, ZNF600, AC245014.3, IGHV1-45, ULBP3, SCGN, VGLL3, MIR208A, NOMO2, ENSG00000267642, ENSG00000206828, ENSG00000265313, ENSG00000263020, BTK, LRRC57, UPK3B, ENSG00000254887, CEP164, PPP2R5A, CYFIP1, SLC9A3P3, MLH3, MIR6853, GNPAT,
KCNH4, PDLIM7, AC005993.1, ATP6V0C, SPATA6, NMBR, CCDC163, COG2, ZNRF3, ABL1, AC068987.2, RN7SKP15, ENSG00000283577, TH, ATP5F1D, HIGD1A, FAM66C, GASK1B-AS1, TRBV25OR9-2, LY96, MIR8075, AC104506.1, RNF141, AC104640.1, RAD51C,
MIR1285-1, RENBP, ENSG00000257921, ABCC12, FLOT2, TFRC, AC108868.2, ERVH48-1, OLA1, RBM34, ADARB2-AS1, PRKAB2, ENSG00000259755, TTLL9, ITGB8, ITGB1, SSBP2, LAMP2, ENSG00000173366, FAM240B, ANKRD62, RPS27, HEBP2, HNRNPUL2, APBB1IP,
APOL4, RPL31P60, ITGA8, ENSG00000227671, ENSG00000230718, POLA2, HECTD1, AC011524.1, MIR378J, MIF, MIR3193, ENSG00000250705, DUSP16, TCF7L1, ENSG00000230118, WNT7A, LOC105374796, BAZ1A-AS1, CTU1, ZNF319, DLX5, KRTAP5-14P, PTCD3, ACTN2, DUSP4,
AC068790.6, OSGEPL1, MAPK12, ENSG00000249516, MED15, SYN3, ENSG00000234928, CARF, SLC39A1, SPATA31H1, SAMD3, RSF1, MYO1F, CDC37L1, ITIH6, BAD, ZNF433, NFIL3, ENSG00000226808, CDK11B, GPR35, ENSG00000245330, CHD7, TEKT4, NEK11,
MTCP1, RNU1-67P, AC069213.1, ENSG00000270433, SPMAP2, LOC100129847, TEN1-CDK3, UTP20, MGAT3, AP006621.1, ENSG00000111780, SLC25A28, ENSG00000229922, CDC23, NASP, TOMM40, MAU2, AKNA, RN7SKP259, BCKDK, DDX19B, HVCN1, COMMD1, FHL1, RP9,
ENSG00000255254, ARHGAP10, RPSAP52, ENSG00000279713, LOC105372710, TRBV13, AL132712.1, IQCB1, BMP2K, LOC124903667, ENSG00000272502, LOC105369885, ATP6V0D1-DT, HUS1, FAF1, APIP, EPS8L3, GALNS, FAM151B, CLMP, ENSG00000250644, TDP1, RNU1-74P, MOB1B, TMEM169,
MOGAT1, LOC101928009, ENSG00000270992, AC096536.2, SNORD25, ENSG00000257476, PURPL, MLLT11, RNU1-54P, ENSG00000260702, MGAT4B, KCMF1, SKIDA1, AC009148.1, GRIFIN, PTPN21, RTN4RL1, MIR5708, NSMCE1-DT, INCA1, NAA16, PRKCH-AS1, MORN3, PDCD6IP, GAD1,
RMND1, TRANK1, SLC44A2, RTCB, SERTAD1, ENSG00000273870, MIR6794, NHERF4, RPL23AP7, ENSG00000259115, HKDC1, SYCE1L, AC104123.1, P4HA1, NPHS2, KCTD5, RPS6KA5, MAPK8IP2, LOC93429, ENSG00000261326, RHOA, MRAP, ENSG00000277511, ENSG00000255533, AC013394.1,
RNU6-293P, PPM1H, RELCH, RPP30, LOC124900243, TSPYL4, VEGFC, ENSG00000213433, NUP35, UBQLN1-AS1, ZNF528, AP001267.2, LAD1, YIF1A, DNAJB9, ST6GAL2, ZC3H13, GPR39, AL022328.1, CFAP91, AL513412.1, CNP, NDC1, PPP2R3B, ALDH9A1,
C3, ENSG00000230306, AC100778.1, CYB5A, MIR4428, LMNTD2, LOC105372165, PSMC1P3, MTND1P5, MTUS1-DT, LOC101929566, AC127002.2, NDUFA8, ENSG00000232568, EME2, OR2L3, AC007686.2, ENSG00000247199, SNIP1, LOC124900452, AC108751.4, RAPSN, CEACAM7, ENSG00000246323, AC007556.1,
SETDB2, FXYD4, SLC35G1, ZNF594, CHST14, UNC119, NDUFB2, MIR4665, HEY2, SNX2P1, BDP1, RN7SL454P, CCNA2, RANBP17, SLC31A2, ENSG00000262304, MIR4783, CDK15, ENSG00000255236, LOC124900366, EPDR1, MIR181B2, KLHDC1, DPP4, ENSG00000225067,
ACBD7, ENSG00000254283, LAMA4, LINC02583, CERKL, AC074032.1, ENSG00000268750, CEACAM5, CDK10, ENSG00000257539, MARK2P12, C2CD2L, FOXQ1, EXOC4, LAMTOR1, AC133919.2, AC008551.1, ENSG00000242573, SCAMP1, ENSG00000283332, ST3GAL2, GIRGL, OR6M1, RINL, RNF157-AS1,
DYDC2, KLHL32, ENSG00000269811, EID2, ANXA3, ENSG00000226048, ADGRD1, AFF1, HYOU1, ROM1, INCENP, AC022182.1, LINC02268, SEMA7A, DVL1, ENSG00000137843, C16orf89, SIDT1, AMACR, IMMTP1, CRB2, POLR2J, ENSG00000250576, PRSS1, LINC01056,
ENSG00000269859, C3orf62, ENSG00000244265, ATF7IP2, SERPINA1, JAG2, ZNF358, ENSG00000258999, ENSG00000281676, ART4, ENSG00000261147, SMAD7, CSGALNACT2, PBX3, LINC00158, CCDC196, CCDC74B, PTDSS1, AC103876.1, CHCHD1, RUVBL2P1, ZNF345, DEFB124, ENSG00000231593, NUDT14,
ENSG00000250666, PUSL1, TBXT, ENSG00000224911, PDCD6, AC044784.1, ZSWIM2, ENSG00000270587, RXRB, NOG, ENSG00000249650, E2F1, ENSG00000224388, GNL2, TAS2R41, GABRA5, GYG1, PHACTR3-AS1, FBXO2, ZNF207, PPCS, MR1, GNAQ, ATP5F1A, TTN,
ENSG00000231304, ENSG00000223812, KANSL1-AS1, RN7SL333P, TUSC2, RNA5SP194, LGR5, OSBPL10, MIR6500, SUPT6H, HS3ST1, CACNB4, ENSG00000248996, ZNF287, RPL39L, AC116913.1, EAF1, ENSG00000237753, ZNF680, AGK, SCML1, LINC02733, FBXL12, TRA2B, SYCP2,
ENSG00000269547, TBC1D30, GPM6A, LOC105374901, ZNF45, ZNF876P, ENSG00000250071, SLC35F1, AL357518.1, USPL1, GPRC5C, DUSP9, C2CD5, ALYREF, AC019130.1, SNORD99, PCDHAC2, STEAP1, ZNF737, ACSL4, SQSTM1, LINC02223, AC005332.4, LINC02723, CIC,
TGFB1, SRRM3, TAB3, AL049648.1, FANCB, MAGI3, NUP58, MTCO1P21, SYCP1, TAF8, SRSF10, PAM16, RPL29, SEPSECS, CYP27A1, DONSON, LINC01339, AC130710.1, ENSG00000241721, NOA1, ZNF224, FAM133B, LONRF3, TMX3, OGG1,
GLTPD2, CTNNA1, ENSG00000235790, TMED3, ENSG00000258690, ASH1L, ENSG00000274702, RAB11FIP2, WNT5B, TRPV1, LILRB3, ARMCX3, TIPE3, TNR, TMEM63A, ENSG00000256159, MIR3978, ENSG00000217135, LINC01605, LINC01273, ACAD11, YIPF2, PTK7, NMNAT2, ZW10,
TEX22, REEP2, LINC02519, SCD, HSPA9, DNAJC16, CLTCL1, VXN, SDR39U1, SELENOS, AL049569.1, PRSS36, YRDC, JMJD7, C5, RPL12P23, ANKRD10, AC016027.2, ALKBH4, ENSG00000255326, GAPDHP34, ENSG00000279259, TMEM18-DT, ARHGAP32, CD53,
NDUFAF1, ANKRD50, ENSG00000260806, SCAMP3, DNAH2, HIF3A, ANKRD39, RNU12, AL033528.2, SCAND1, VWA5B1, CLDN6, LOC101928188, ENSG00000249240, AC007656.2, LIMS1, FRG1, KCNQ2, CALR, ENSG00000232196, RNU6ATAC40P, MBNL1-AS1, SUGP2, ENSG00000277041, LINC03143,
ACSM5, NOL9, ATP8B3, NEDD1, OXGR1, ENSG00000279988, C19orf48P, GCC2-AS1, OR8B12, CNIH4, MSH6, TOR2A, TIGAR, DNAJB4, RAP1GAP2-AS1, DCAF5, TET2, SLC12A9-AS1, RPL31P52, GTPBP1, AC093627.7, ENSG00000274322, ENSG00000254897, DEDD2, METTL15,
SGPL1, OR2L5, COL12A1, SUPT4H1, ENSG00000235743, CCDC34, S100A2, HIVEP2, FFAR2, DNM1L, EEF1B2, LINC02746, MIR8056, MS4A6E, AC084018.1, ENSG00000228620, IGHV3-76, SPCS1, ENSG00000272298, MAP2K3, C6orf52, AC006441.3, TUBA1B, CDKN2D, ENSG00000250315,
ITPK1, ORM1, KCND3, ZNF256, ATPSCKMT, PGPEP1, ENSG00000260081, POU2AF2, AL356966.1, RNU6-450P, AC135166.1, USP13, ENSG00000249249, AC032019.1, ENSG00000223398, ZNF34, GTF2IP1, ANKRD31, AC087752.4, SCLT1, B4GALT2, NKX1-2, DEGS2, PDZD11, MATN1,
KLHL29, IGLV9-49, ENSG00000237137, HLA-J, ENSG00000283117, MIR1343, EFCC1, CROCCP2, AC022929.2, TRBC1, RSL1D1, AC127522.1, ENSG00000231240, ENSG00000197815, AC009560.1, RNU6-893P, LINC01082, ENSG00000236333, MIR548AW, KDM4C, ST6GALNAC2, PPIC, ENSG00000235763, NUP153, MAGOHB,
MST1, MAN2A2, AC005618.1, QTMAN-AS1, AC005324.5, RNU6-972P, DKKL1, ENSG00000226465, GAS5, HERC2P2, RPL26, TMED10, EFNB3, RPL9P17, ZNF174, AL109976.1, ZBTB9, LINC00479, PRKCB, PER2, RNU6-851P, ZFP28, CYP2C23P, PALM3, ADIPOR2,
ENSG00000249412, ZNF430, AC010761.4, AC000035.1, RPS29P22, DOP1B, ENSG00000279877, ETV3, ENSG00000279635, AC087289.2, RN7SL148P, MAPK8, MBD5, SOCS3-DT, DAG1, ENSG00000269896, ZBTB17, PHF20, GLIDR, APOLTP, ZNF233, LLPH-DT, AC015722.1, MIR1284, NAPSB,
RPSAP2, METTL9, ENSG00000203497, LOC105374971, EPAS1, RBBP7, AC010266.1, FASLG, STK35, ENSG00000254670, NAF1, RNU6-100P, BICD1P1, FLI1, ENSG00000237126, ZNF512B, LINC00635, HYLS1, ZNF443, CLHC1, AC104534.1, CD59, DNAH7, ENSG00000260678, ITSN2,
ENSG00000178836, AC006116.6, ENSG00000270699, CKMT2, AC011456.1, IFNGR1, UBE2J1, LINC02210, SLC12A7, LOC124906144, SNORD35B, BRS3, PRDM10-DT, CDC34, LINC03002, PCDHA8, ZRANB3, MIR3124, ZNF775, C3AR1, LOC124901165, LOC124900476, TPRA1, SMG8, LOC100420576,
SATB1, MARK2P19, KCTD8, ENSG00000276141, UNK, RNU6-1203P, PSME4, DKC1, LIN37, AC109449.1, HTD2, ENSG00000270861, DCAF13, RAB21, CACTIN, UBE2J2, PPP1R14C, ZNF398, CTBP2, CNPY2, OR6N2, ENSG00000230244, SH2B3, EVI5, PPIB,
GSE1-AS1, SGO2, ENSG00000258915, AC010327.5, ITPRID2, AC009720.1, ENSG00000230104, ARL6, AC093249.2, AC122719.2, UQCRC1, DUBR, TMEM243, SNORA74D, RNF103-CHMP3, DNAJC10, NME7, SFRP4, AC009812.1, SLC60A2-DT, LOC105376034, RNU6-84P, PPIAP10, STOX1, KITLG,
PRKAG1, LOC105370635, CEP41, AC008738.2, MIR8059, ARL14EPP1, ADAM22, MS4A3, MIR4259, PSMA1, AL513523.4, ENSG00000283143, H2BC17, CDKL3, ENSG00000223396, PSMD9, AL365295.1, ZKSCAN8, ENSG00000256407, CDK5RAP1, SARS1, MRPL18, METAP2, KCNK1, MIR6781,
CCDC125, MXRA7, RNU6-1232P, PARP11, PSMA3-AS1, NFE2, KDM4B, CCT4, ENSG00000179277, AC016722.3, BAX, LINC00229, GATAD2B, ZFP64, TEFM, PDE2A, MRPS25, DPH3, SPTBN2, TMEM44, SMG5, AC087749.2, KNOP1, CXXC1P1, ENSG00000197536,
CCDC90B, TLN2, FBH1, AZGP1P2, LCA5L, COTL1, OSBP, ARHGAP25, DLG2, TGM5, THRA, FKBPL, VAT1, AC121757.1, ENSG00000253013, RNA5SP294, H2BC8, ENSG00000259522, OAZ1, SLC16A5, GTF2A2, TMEM198B, AC026336.3, RN7SKP278, MRPS9-AS1,
TMEM132B, ALB, AL031775.2, AF241725.1, SH3GLB2, DYNC1LI2-DT, RPSAP71, ASPHD1, RAB17, SLC25A38, HOXB13, CLDND1-AS1, RABGGTA, H1-5, ENSG00000280303, PCGF3-AS1, TRMT1L, CLCA2, CDC42EP4, FAM216A, LINC00462, SLC12A2-DT, H1-8, EFR3B, NEIL1,
SGK1, SRRT, DCTN4, MIR5699, TMCO6, LINC00706, DYNC1H1, ENSG00000232098, ANXA11, IER5, ENSG00000141858, ENSG00000251670, AL451085.1, ENSG00000279879, ZFP36, ASRGL1, BTBD7, EWSR1, SH3BP5, CHST12, RBSN, COX6A1, USP20, TGIF1, AC027449.1,
PEMT, AC004233.2, RND2, PCDH7, F2, ECI2, TRIM4, SRC, TMEM132E-DT, ANKRD49, RAI14, ENSG00000227540, TMX2-CTNND1, ACADS, RNA5SP430, SOWAHA, RAB5IF, SERP1, RN7SKP55, TLCD4-RWDD3, PXN, CBX3, MIRLET7G, TXN2, RNU6-518P,
RN7SL69P, ENSG00000222974, ASCC2, ENSG00000249098, RYR2, AP001269.4, AL645939.4, RNU6-643P, STARD4-AS1, SPOPL, MIR744, CCDC40, SYT4, IFT80, PHC2, NDUFB8P2, ENSG00000184012, RNU6-398P, PCDHB17P, GALNTL6, ENSG00000253618, GRK1, CTNS, CA11, AL929472.3,
LCDR, EXOSC8, PRR19, HRK, 7SK, CLCC1, KANK2, ATP6V1B2, KRT8P36, SERPINA13P, SUCLG1, ENSG00000258691, KLKB1, LRRFIP2P1, PXN-AS1, ENSG00000228085, AC017002.1, MC5R, RNU6-559P, UGT3A1, RHEX, AP002770.1, DLGAP5, L3MBTL4, AC011466.1,
USP7-AS1, KIAA0319L, ENSG00000274086, GH2, ENSG00000242770, CIITA, OTUD1, CCNC, RBM47-AS1, FGF14-IT1, LOC100129774, ENSG00000231160, AC008825.1, NRTN, DAZAP2, HYMAI, ATP13A4, COQ7-DT, RN7SL480P, IMMT, OAZ3, URB1, MRPS28, PATZ1, PHF5A,
FBXO34, PIAS1, CFAP46, VPS16, RNU7-194P, SHISA4, KIF9, GPC5, LOC124902105, RN7SL14P, CIBAR1-DT, IMPDH2, HLA-DPB2, THTPA, ENAH, ENSG00000258805, ENPP3, AL603832.1, ZSWIM3, AC092111.1, AP003472.2, ZNF475, SLC20A1, NT5DC4, MRPL17,
TCF12, BIRC7, HDHD3, ENSG00000248651, RAD9B, PFDN5, SCGB1C1, BCL2L13, VAMP3, ENSG00000233509, RNY4P34, GPR157, ENSG00000272869, ENSG00000274064, COXFA4L3, SSR4, KHK, AC243967.3, MAP2K4P1, RPP40, AC091736.1, FAR2P3, C8orf82, FASTKD4, BCL2A1,
BAK1, AC090044.1, RPL23AP82, AKT1S1, ENSG00000220848, ENSG00000272741, CARD19, HSPA1A, GABBR2, KRT20, C1GALT1, IFT43, AC007491.1, ATP6V0E1, A4GNT, HOTAIRM1, AL390866.1, RNA5SP144, AC091167.5, USH1G, RAB3B, PARD6B, ENSG00000224427, INHBA, C20orf96,
NRG2, PGAP4, LINC02166, THUMPD1, HMGB3P22, SLC51A, H3C11, ENSG00000279410, LRP12, PCMTD2, SPATA7, AC110769.1, SDHAP4, GTF2B, ENSG00000225336, TFE3, IQSEC1, MIR1911, ENSG00000262001, ATL1, ZNF276, ABCC5, PAPOLG, TRIP12, VDAC1,
HPCAL4, FARP1, RDX, RAB5B, CBY1, SLC27A6, LINC01558, NDST2, UQCRFS1-DT, RNU2-23P, TRAV8-2, ENSG00000275589, DLD, CTSC, RNA5SP233, GLMP, INO80C, STEAP4, VAPA, UBA1, RPE65, CHST10, RPL31P11, CRIPT, KLB,
HOXA7, ANXA2R-AS1, BACE2, TMEM74B, RNVU1-2A, LOC124900316, ENSG00000269749, OPN1LW, TENT5C-DT, ENSG00000237074, MAGED1, MYH6, GOLGA5, ENSG00000217801, GPSM2, LINC00869, SIGMAR1, MELK, CALN1, AC142472.1, LINC02862, ZWILCH, EEF1AKMT2, RPL26P11, ARHGEF17,
LINC02965, AL731555.1, MYCBP2-AS1, Z82249.1, ENSG00000245322, FBXO31, TRAF3IP2-AS1, ARHGEF28, AL353732.1, LRRC24, ACOX3, ADAMTS15, TRABD2B, ENSG00000260899, VWC2L, AC245427.1, ENSG00000224366, DNAJC9, ETFB, ENSG00000268061, CREBBP, ENSG00000247324, RNU6-1299P, GUSB, LRTM2,
RHCG, ELP6, ENSG00000226801, ENSG00000275515, CGN, TM9SF4, E2F2, GBA2, MRM3, TGFBR1, ENSG00000270549, LINC00303, LINC00239, ENSG00000242162, AC145285.2, BCL7C, LCMT1-AS1, AC112220.2, TLX3, STAG3, LINC00309, LOC105379178, IQCH-AS1, ATOX1, KCNJ8,
MATCAP2, SNRNP70, RAB4A, LOC124902571, RN7SL698P, ENSG00000251591, ENSG00000279187, LINC00574, LOC100996361, THAP8, UFSP1, ENSG00000227946, RNU6-492P, RNA5SP18, TOMM40L, ENSG00000267174, FREM2, LOC100131041, UTS2R, DSCR10, DYNLRB1, IGSF11, ENSG00000231102, CDH2, NOTUM,
KRT8P28, ENSG00000255401, ABR, HAUS6, BET1L, SOCS5, ENSG00000283162, PRSS56, PTPN4, HIP1, PPID, DLX2, HAUS5, ENSG00000188002, CBR1, LINC02367, DZIP1, CREM, AL512274.1, SCGB1C2, AC006960.3, SLC1A1, SMTN, ENSG00000255104, NDUFB10,
UFSP2, MRPS6P1, SCUBE1, VCPKMT, ENSG00000275674, UBR2, PIGM, PGAP2, CFAP65, RGP1, MIR5091, RTN4RL2, TNFSF12, ENSG00000215811, SPR, ENSG00000251162, DPEP2, SELENOH, TRAIP, TIMP3, AC015712.7, HPS3, ENSG00000258591, GCNT2, INKA1,
ENSG00000275121, ENSG00000251638, MIR4450, CROCC2, CAVIN4, GCLM, MT-CO1, GM2AP2, CLDND1, ERVK3-1, ENSG00000273654, ENSG00000231523, PNKD, ENSG00000269495, FUT4, ACADSB, SH2B1, ENSG00000251015, ANKLE2, CCNT2, SRRD, RAB3C, GPLD1, AL355581.1, DCAF12,
LOC124900296, HTR1B, AC093752.2, CHKB, RNASEH2B, PAK1IP1, SNX29, ERLN, BHLHE41, AC093799.1, MRTO4, AC040904.1, ALDH1A3, ZNF419, USP14, BAP1, AL162274.1, ZNF624, SLC66A1, EXOC3L1, ENSG00000254799, GPX2, RABGAP1, LINC02352, NECTIN4,
ZRANB2, ENSG00000236643, APEX2, OR9A1P, DRD1, AC105460.1, ZNF852, ZNF281, IGLJ7, ENSG00000266920, AMN, RPL10A, AC128709.1, SELE, AC114781.2, ENSG00000269590, ENSG00000263405, LINC00917, ENSG00000272969, ZC3H18, RPLP0P5, TPK1, PPP1R26-AS1, PROCR, TM2D1,
SLC30A9, AC010980.1, ATP5IF1, GPR3, PSME3IP1, ENSG00000228167, MIR4432, TSR3, CREB3L2-AS1, DGKH, ENSG00000271991, AKAP17A, AC090229.1, UBL4B, FGFR2, CD93, PARK7, ADD1, ENSG00000215177, ARHGEF17-AS1, ENSG00000224341, FAM169A, CELF5, C1orf53, hsa-mir-423,
SH3BP1, NR1H3, LY86, DENRP4, LOC124900530, IQCE, GLG1, OBSCN, PPP2R3A, AC022706.1, CFAP44, TSR1, IGLVI-63, AKAP1, PTAFR, PRKRIP1, ENSG00000214189, EIF2D, LINC01101, SLC47A1, DXO, LINC02762, DRC4, SLC1A3, ENSG00000248878,
TAF10, OCLN, ENSG00000273341, ENSG00000269646, AL138831.2, RAET1L, TNRC6C-AS1, TRAF6, LOC101927143, ARHGEF15, ENSG00000280734, DCDC1, CEMIP, ATG2B, ZNF135, OSBPL5, RPL34P35, VPS41, ENSG00000267760, AC026803.2, AC116036.2, AC004466.3, AC012291.2, MYOCOS, ARAP1,
AC126177.3, BRIP1, SGF29, AL358613.2, MT1F, C9orf85, GAS2L3, LRRC37A5P, ENSG00000253535, SNORD2, ENSG00000234350, RNY4P25, RFESD, AC004771.4, LFNG, CFAP20DC, IGFBP1, DSCAML1, MCOLN2, ENSG00000257875, RAD18, RSAD1, ENSG00000223982, TSEN2, TSNARE1,
ZBTB18, CARD11-AS1, HSD11B1-AS1, GAL3ST1, ZNF35, SERPINE2, RNASEK-C17orf49, HMGB1P30, STK17B, WDR11-DT, SPATA33, ALKBH3-AS1, ENSG00000225334, BICRA, ITGA7, ZNF143-AS1, AC073525.1, TES, RAD51, C21orf91, LINC01429, LOC124900399, SLC37A2, RN7SL382P, RLIM,
NUDT22, TMEM222, ST20, LSM7, NARS1P2, SNORA9, RPL31P19, TEX9, ENSG00000255439, ENSG00000224630, ATL2, TRIM27, RN7SL660P, ENSG00000278744, CRYL1, GULP1, CCDC85A, ENG, GMFB, RPL13, C2CD4D, SYNPO2L-AS1, BRD10, ENSG00000253633, AC007938.1,
OTX1, PCK1, ENSG00000270110, ZNF571, FAT1, NIFK, TBC1D2B, SQLE, RNF212, GAPDHP52, ICMT-DT, BEND7, MIR1289-1, ZNF689, NLN, DUT-AS1, RBM28, ENSG00000215478, PPP2R5D, ENSG00000272455, WDCP, PPP4R2, ERN2, IL6ST-DT, SMIM26,
TREX1, ZSCAN22, SLC30A10, VKORC1L1, ACAA2, SCARB2, TTLL5, HDAC2, ENSG00000224761, RAB42, QTMAN, MIR1183, AC084809.1, MIS18BP1, ENSG00000235510, PURG, SURF1, AC009965.1, ENSG00000225979, PACS2, DDX54, AC005999.1, ENSG00000237836, KNDC1, AIFM3,
AC097639.1, IQSEC2, DDIT3, TENT2, ENSG00000271980, SLC2A5, LINC01837, ENSG00000229324, LOC101927572, STAU2, AL136985.2, RPL22, EGR3, NUDT13, PPIL2, ADD3, SNRPD1, DPY19L2, GPBP1, RN7SL332P, ZFHX3, TRAM2, BIVM, AC007991.3, MIR4513,
NAV1, ENSG00000225808, LAMTOR5-AS1, IL21R, BCLAF1, ENSG00000267662, HSDL2, COBL, PPM1J, PECAM1, AC104984.2, ENSG00000260357, ENSG00000229400, PAFAH1B2, GRHL2, TFF3, CORT, ZNF511-PRAP1, CYB5R1, H2BC10, ENSG00000103472, ARID4A, ENSG00000279035, AL512662.1, RN7SL508P,
TNFAIP1, LINC02142, ENSG00000232173, SLC12A5-AS1, AL138900.2, RAB28, DCST1, AC005342.1, RBPJ, AP003031.1, LOC124905265, RANBP10, XYLB, AL122125.1, CCDC160, FYN, ZNF615, VRK2, RBMX, FRMD6, ZBTB34, ANKRD11-AS2, ENSG00000254732, LOC124904642, ENSG00000282218,
KBTBD6-DT, TMC8, AL512625.2, ENSG00000278939, ENSG00000232713, TRBVA, DSTYK, PAGE2B, HLA-DPA1, LRRC49, MCFD2, MPLKIP, RNU6-36P, AL691515.2, GON7, PPP3CB-AS1, ABHD16A, ENSG00000233270, POLG-DT, ENSG00000225914, ENSG00000279609, ENSG00000279704, ENSG00000256966, TRIM67, ENSG00000273812,
HSPB6, TRMO, CDH23, VAMP2, COX19, IGLL1, BROX, DDX56, COG5, CGNL1, EID2B, RGS12, FGF18, C17orf113, VPS33A, ENSG00000231703, ENSG00000258082, LAMP3, PNN-AS1, TMEM203, BAIAP2-DT, PTPN6, AC012358.3, HAPSTR2, ENSG00000280449,
ENSG00000283224, ENSG00000251445, AL117379.1, TTC39A-AS1, AKR1C2, ENSG00000271421, SNHG3, LOC100288416, MMUT, SLC27A3, AC016773.1, EXOSC4, CSGALNACT2P1, PLXNB2, CCN6, RUVBL1-AS1, RTP3, TMEM9B, AL137856.1, PKM, ENSG00000271240, ITGB8-AS1, MRPL48, ENSG00000280357, ENSG00000283535,
TMEM38B, FPR1, ENSG00000237987, RN7SKP59, AL445183.1, LINC01525, AC069185.1, AL021707.5, TRUB1, CHMP3, INTS11, SMARCA2, NDST1, ATP5PF, AL358933.1, MYO3B-AS1, ENSG00000248785, ARMC10, CPEB1, FILIP1L, DNAJB12, MECP2, INAFM2, ENSG00000229365, FASTKD5,
LINC00710, CFAP53, AC034234.1, ALOX5, LOC100418888, STMND1, CD6, ZNF329, TRAK1, LOC105373352, HAS2-AS1, TIMM10B, LINC02226, ENSG00000186047, ADAMTSL4, ENSG00000176124, SLC2A4RG, RASGRP2, NDUFB9, PVR, ENSG00000275673, THYN1, PTPRG-AS1, STC2, MIR4757,
ENSG00000259059, PIDD1, DET1, VCAM1, RBM20, HCK, EIF3EP3, LDB3, ESRRG, SFTA3, AC004877.1, UBE2G2, ZNF230, APH1A, ENSG00000248351, TAT-AS1, AC009495.3, FXYD7, ENSG00000281010, SNRPC, ANXA2, UTP6, TAFA4, ENSG00000181511, ZNF674-AS1,
DHRS12, ELOBP4, TMEM82, CSDE1, YTHDF2, AL050344.1, CCDC78, ENSG00000256937, ANO1, NTMT1, SMC6, CYP4V2, STYXL1, NFAT5, CAPZB, MOV10L1, ENSG00000259826, ZNF571-AS1, ENSG00000233975, LOC100310782, HIPK2, SSBP3, CDH4, LINC00471, TMA16,
MIR6129, ENSG00000232380, ENSG00000240579, IGHV1-24, CDON, RPS26P19, ENSG00000223813, AL049594.1, MAML1, MPZL2, ATRAID, JPX, SLC36A1, PRR4, LOC124902709, ENSG00000267113, NEURL1B, ILRUN-AS1, RNY3P3, SEC61A2, ANKRD26, CCNO-DT, PXDNL, GDF15, EXOC2,
AL136301.1, GEMIN6, LRRC37A15P, NDUFS7, SNORA13, POFUT4, FAM117B, LOC124904917, FAM193A, ZNF823, ENSG00000231584, HYCC2, GPCPD1, CDYL, LSR, ENSG00000267416, EEPD1, LOC390332, LRRTM3, RNASEH2A, LINC01770, SLC25A14, EGLN2, ENSG00000226652, RNU6-930P,
ENSG00000279430, RP9P, SERPIND1, ENSG00000279539, PIK3R6, MT-CYB, ENSG00000280537, ENSG00000258425, ENSG00000237118, PCDH10, CEP43, LSP1P4, AC092608.1, RABGAP1L-DT, IGFN1, PTK2B, CXADR, ENSG00000258851, GABRE, ENSG00000274823, RN7SL824P, PBDC1, RNU6-246P, RNU6-709P, ENSG00000279594,
AC055716.3, ENSG00000279360, AGBL5, HAVCR2, MUC6, ENSG00000254027, ENSG00000217372, AC109492.1, ENSG00000254812, SHD, PSMC1, ENSG00000273596, ARID3A, CASP7, CWC25, ENSG00000105889, ZNF324B, GPC6, EEF1A1, ENSG00000271214, MIAT, TMX4, TRBV12-2, AC024610.2, RPSAP64,
FASTKD2, ZEB2-AS1, RPL12, FN1, ENSG00000259498, AC023509.3, AC093424.1, LOC100420872, LOC105371757, TRADD, AC015722.2, TSGA10, ENSG00000223488, CCNB2, LRRC37A17P, DNAJB8-AS1, HMGA1, PRR5L, IFITM1, TNS2-AS1, ARHGEF2-AS1, LOC124902324, SESN1, PCNX4, ZBED3-AS1
